Organism: Saccharomyces cerevisiae S288C
Source: Gene Ontology annotations
Aspect: molecular function
Evidence codes: IEA electronic annotation; IMP mutant phenotype

Genes annotated directly (1):
- GOR1: enables, IMP PMID:17173333; IEA

GO term: glyoxylate reductase (NADH) activity
Catalysis of the reaction: glycolate + NAD+ = glyoxylate + NADH.
Identifier: GO:0047964
Parent terms: is a glyoxylate reductase activity
